# 18alpha-glycyrrhetinic acid

Organism: Homo sapiens
Source: Harmonizome dataset CTD Gene-Chemical Interactions
Set type: chemical
Association: gene-chemical associations by manual literature curation
Measurement: association by literature curation

Genes (19):
- AKR1C3 (aldo-keto reductase family 1 member C3)
- BMP2 (bone morphogenetic protein 2)
- NFKBIA (NFKB inhibitor alpha)
- ABCB1 (ATP binding cassette subfamily B member 1)
- VEGFA (vascular endothelial growth factor A)
- ALPL (alkaline phosphatase, biomineralization associated)
- BGLAP (bone gamma-carboxyglutamate protein)
- IL6 (interleukin 6)
- PTGS2 (prostaglandin-endoperoxide synthase 2)
- PIK3CD (phosphatidylinositol-4,5-bisphosphate 3-kinase catalytic subunit delta)
- PIK3CG (phosphatidylinositol-4,5-bisphosphate 3-kinase catalytic subunit gamma)
- HSD11B2 (hydroxysteroid 11-beta dehydrogenase 2)
- NFKB1 (nuclear factor kappa B subunit 1)
- MMP9 (matrix metallopeptidase 9)
- NOS2 (nitric oxide synthase 2)
- TNF (tumor necrosis factor)
- RELA (RELA proto-oncogene, NF-kB subunit)
- HSD11B1 (hydroxysteroid 11-beta dehydrogenase 1)
- RUNX2 (RUNX family transcription factor 2)

Link: http://ctdbase.org/detail.go?type=chem&acc=C119129
